Organism: Homo sapiens
Source: Harmonizome dataset GO Cellular Component Annotations 2015
Set type: cellular component

Genes (25):
MYBPC3, MYH1, MYH10, MYH11, MYH13, MYH14, MYH2, MYH3, MYH4, MYH6, MYH7, MYH8, MYH9, MYL1, MYL11, MYL12A, MYL12B, MYL3, MYL5, MYL6B, MYL9, MYOM1, SHROOM1, SHROOM4, TRIM32

Gene set: myosin ii complex
A myosin complex containing two class II myosin heavy chains, two myosin essential light chains and two myosin regulatory light chains. Also known as classical myosin or conventional myosin, the myosin II class includes the major muscle myosin of vertebrate and invertebrate muscle, and is characterized by alpha-helical coiled coil tails that self assemble to form a variety of filament structures. (Gene Ontology, GO_0016460)
Link: http://amigo.geneontology.org/amigo/term/GO:0016460
